Tris(2,3-dibromopropyl) phosphate
Homo sapiens, DSigDB

Evidence: PubChem bioassay activity

Targets (7):
- NFE2L2 (NFE2 like bZIP transcription factor 2): Potency 15.3553 uM
- NR1H4 (nuclear receptor subfamily 1 group H member 4): Potency 46.486 uM
- PPARG (peroxisome proliferator activated receptor gamma): Potency 44.2131 uM
- CYP19A1 (cytochrome P450 family 19 subfamily A member 1): Potency 61.9396 uM
- ESR1 (estrogen receptor 1): Potency 35.4813 uM; Ratio Potency (uM) 44.7358 uM; Potency 46.486 uM; Ratio Potency (uM) 49.6079 uM
- NR3C1 (nuclear receptor subfamily 3 group C member 1): Potency 55.661 uM
- AR (androgen receptor): Ratio Potency (uM) 13.455 uM; Potency 13.9814 uM; AR Potency (uM) 60.262 uM
